Ascites
Homo sapiens, Rat Genome Database disease ontology annotations

Accumulation or retention of free fluid within the peritoneal cavity.

Identifier: DOID:9006095
Parent terms: is a Pathologic Processes
Evidence codes: EXP inferred from experiment; IAGP association of genotype and phenotype; ISO sequence orthology

Genes annotated directly (15):
- ADAMTS3 (ADAM metallopeptidase with thrombospondin type 1 motif 3): IAGP from ClinVar PMID:30450763
- C6 (complement C6): IAGP from ClinVar PMID:16199547
- C7 (complement C7): IAGP from ClinVar PMID:16771861
- CHRM3 (cholinergic receptor muscarinic 3): EXP from CTD PMID:20197374
- CNR1 (cannabinoid receptor 1): ISO PMID:19208344
- FOXP3 (forkhead box P3): IAGP from ClinVar PMID:28492532
- GALT (galactose-1-phosphate uridylyltransferase): IAGP from ClinVar PMID:10070616
- GYS2 (glycogen synthase 2): IAGP from ClinVar PMID:16199547
- HBB (hemoglobin subunit beta): IAGP from ClinVar PMID:1353069
- IRAK4 (interleukin 1 receptor associated kinase 4): IAGP from ClinVar PMID:12637671
- NEB (nebulin): IAGP from ClinVar PMID:25741868
- NLRP3 (NLR family pyrin domain containing 3): IAGP from ClinVar PMID:25741868
- POLG (DNA polymerase gamma, catalytic subunit): IAGP from ClinVar PMID:12565911
- SEC23B (SEC23 homolog B, COPII component): IAGP from ClinVar PMID:19561605
- ZEB2 (zinc finger E-box binding homeobox 2): IAGP from ClinVar PMID:16053902

Genes annotated directly: IAGP from ClinVar (4):
ATP6AP1 MYRF PKD1 SREBF2
